Organism: Homo sapiens
Source: ChEA3 tissue library, brain
Content: genes co-expressed with the factor in samples of this tissue

Co-expressed genes (300):
SORL1, KCNA2, ITPR1, KCNQ5, HLF, GABRB2, SCN2A, AK5, SV2B, REPS2, FRMPD4, TMOD2, CNTN1, NALCN, SLC4A10, DLG2, KCNMA1, DLGAP1, PREPL, STXBP5L, DNM3, PEX5L, GABRA1, ARFGEF3, GLS,
ADAM22, CADM2, PSD3, KCNH1, DOCK3, LONRF2, NAPB, ZNF365, RAPGEF5, MYO5A, RGS7BP, MAP3K5, GRM5, ATP2B2, DNAJC6, HIVEP2, SCN8A, HPCAL4, NEGR1, MBNL2, OPCML, SLC24A2, GABRG2, PPP3R1, SPTBN1,
SPARCL1, IPCEF1, FRRS1L, DOCK9, HCN1, GPRASP1, UNC13A, GRIN2A, ARHGAP20, NAP1L2, AKAP11, SYN2, KCNC2, ACSL6, ARHGAP26, GDA, VSNL1, CALM1, PRKACB, TNR, MYRIP, GABRG1, STXBP5, PRKCE, PRKCB,
ST8SIA3, RAPGEF4, MTURN, PPP1R16B, GRIA2, ERICH3, GABRA2, CPE, SMARCA2, CHN1, GAS7, CNKSR2, KCNS2, SLC7A14, PDZD2, RIMS1, SGIP1, JAKMIP1, KIAA0513, PLPPR4, NRXN1, DIRAS2, KIF5C, PPP2R2C, PRNP,
ARHGEF9, RYR2, SNAP25, ATP2B3, PI4KA, UNC80, CREG2, ATP9A, SYNE1, PIK3R1, GABARAPL1, GRAMD1B, VXN, KRT222, NR1D2, RGS7, IDS, MRTFB, MAP1A, NECAB1, ATP8A1, EFR3A, HSPA12A, PDE4DIP, PTPRT,
CLIP4, CAMK2A, SERINC1, EPS15, AJAP1, KLF9, MEF2C, SHC3, SPTAN1, ARHGEF12, NEBL, PCDHGC5, KCNB1, SERPINI1, NSF, RASGRF1, RBFOX1, COBL, CACNB4, GPR179, RAB11FIP4, C11orf87, VPS13D, IGIP, BRINP2,
ANK2, SNAP91, UNC13C, SLC60A1, TACC1, THRB, GABRA4, LSAMP, KIAA1549L, ATXN1, PLCB1, CPEB3, GUCY1B1, CLCN4, HTR5A, MICU3, VSTM2A, LRRK2, C1orf115, SPTBN2, SORBS1, KBTBD11, SYT16, LMBRD2, CHL1,
OGFRL1, KCTD16, PRUNE2, TRHDE, CHIC1, ASTN1, BSN, SCN2B, SLC1A1, SLC6A1, SECISBP2L, DCLK1, PRKAR1A, SYT11, KCNK1, JADE2, CALN1, RAP1GAP2, ZDHHC23, CLVS2, RXFP1, PPP3CA, INPP4A, SYT1, PHF24,
GUCY1A2, GPR158, KCNA1, PCDH1, RAB6B, MAPK1, FRY, MOAP1, ADCY1, CRACDL, LRP1B, KCNJ9, SOWAHA, LDLRAD4, PNMA2, CLASP2, GRIA3, TLCD4, YWHAG, ADGRF5, TTLL7, SUSD4, SCN1A, TSPOAP1, SAMD12,
GRIN2B, SLC12A5, YWHAH, C1QL3, PJA2, MPRIP, OXR1, NCS1, ANK3, RASGEF1A, PITPNM3, PDE2A, SLC8A1, HERC1, SPOCK3, PTPN11, CLSTN1, ATP2A2, RGS4, PPP3CB, TRIM2, SPHKAP, PCLO, SGTB, GAD2,
SYP, ATP1A2, GFOD1, SH3GL2, TLN2, CACNA1E, MYCBP2, PURA, PPM1A, RASGRF2, MFSD6, CBLN2, LANCL1, RNF11, ATP8A2, PTK2B, ATP2B1, NCOA7, ARHGAP21, NLK, DOCK4, CPLX2, HS6ST3, RAP1GAP, CDKL5,
OPTN, ANKS1B, FAM135B, FAM169A, DTNA, KIAA0319, KIF5A, GABBR1, DOK6, SLC1A2, SNPH, PAK1, CAMK4, ADGRB3, SVOP, LMO3, BRINP1, GLT1D1, PPM1H, TPPP, UBR3, GRM1, NDRG4, NDFIP1, WI2-1896O14.1

Transcription factor: NR3C2 (nuclear receptor subfamily 3 group C member 2)
